# R4BL

Organism: Caenorhabditis elegans
Source: WormBase anatomy annotations

Post-embryonic cell of pedigree V6L.pppapapa, male sensory rays, neuron, darkly staining tip, open to outside.

Genes expressed here (36):
- che-13 (Intraflagellar transport protein che-13): WBPaper00005786
- flp-12 (FMRF-Like Peptide): uncertain, WBPaper00024197
- che-2 (WD_REPEATS_REGION domain-containing protein): WBPaper00003761
- sop-3 (Mediator complex subunit 1;Mediator of RNA polymerase II transcription subunit 1.1): WBPaper00004616
- chn-1 (E3 ubiquitin-protein ligase CHIP): uncertain, WBPaper00006537
- eff-1 (Protein kinase domain-containing protein): uncertain, WBPaper00005122
- nphp-1 (Nephrocystin-1-like protein): WBPaper00025076
- mec-6 (Mechanosensory abnormality protein 6): WBPaper00005591
- bas-1 (Aromatic-L-amino-acid decarboxylase): uncertain, WBPaper00024422
- ins-2 (putative insulin-like peptide beta-type 2): WBPaper00004623
- flp-11 (SPLDEEDFAPESPLQ-amide): uncertain, WBPaper00006506; WBPaper00024197
- rcan-1 (Calcipressin-like protein): uncertain, WBPaper00005829
- cwp-5 (Coexpressed With Polycystins): WBPaper00036024
- nphp-4 (uncharacterized protein): WBPaper00025076
- ida-1 (Receptor-type tyrosine-protein phosphatase-like ida-1): WBPaper00004433
- unc-18 (Acetylcholine regulator unc-18): uncertain, WBPaper00028400
- lov-1 (Location of vulva defective 1): WBPaper00003680; WBPaper00024944
- bbs-5 (BBSome complex member bbs-5): WBPaper00013451
- nhr-22 (Nuclear hormone receptor family member nhr-22): uncertain, WBPaper00006194
- osm-5 (Intraflagellar transport protein 88 homolog): WBPaper00004603
- arl-13 (ADP-ribosylation factor-like protein 13B): WBPaper00024444
- atp-2 (ATP synthase subunit beta, mitochondrial): WBPaper00024944
- arl-6 (ADP-ribosylation factor-like protein 6): WBPaper00024444
- hsp-43 (SHSP domain-containing protein): uncertain, WBPaper00004387
- unc-130 (Forkhead box protein unc-130): WBPaper00004380
- unc-103 (Cyclic nucleotide-binding domain-containing protein;Potassium voltage-gated channel unc-103): uncertain, WBPaper00027020
- pkd-2 (Polycystin-2): WBPaper00003680; WBPaper00004854; WBPaper00024944; 3 more
- egl-2 (Potassium voltage-gated channel protein eag): uncertain, WBPaper00003771
- klp-6 (Kinesin-like protein): WBPaper00025021
- osm-9 (Ion transport domain-containing protein): WBPaper00031243
- mab-3 (Protein male abnormal 3): WBPaper00004324
- eat-20 (Abnormal pharyngeal pumping eat-20): WBPaper00003907
- stam-1 (Signal transducing adapter molecule 1): WBPaper00030801
- sto-3 (Stomatin-3): WBPaper00056324
- ldb-1 (LIM domain-binding protein 1;LIM interaction domain-containing protein): WBPaper00004360
- mab-20 (Semaphorin-2A): WBPaper00003939

Genes expressed here: WBPaper00024175 (4):
- bbs-1 (BBSome complex member BBS1)
- bbs-2 (BBSome complex member bbs-2)
- bbs-8 (Tetratricopeptide repeat protein 8)
- osm-12 (BBSome complex member bbs-7)

Genes expressed here: uncertain, WBPaper00013489 (13):
tbb-4, cwp-4, srw-140, ceh-48, cwp-1, twk-9, ces-2, cwp-3, hlh-10, egl-46, cwp-2, aptf-4, AH6.3

Identifier: WBbt:0004028
Synonyms: V6L.pppapapa
Parent terms: is a post-embryonic cell; is a R4B; part of ray 4 left
